ZNF32 (zinc finger protein 32)
Homo sapiens, ChEA3 tissue library, lung

Content: genes co-expressed with the factor in samples of this tissue

Co-expressed genes (300):
ANXA2R, RBM8B, POLR1H, SIGIRR, MRPS18B, RAMACL, SDHAF1, ENOPH1, SCT, GDI2P2, SNRPGP10, AC006539.6, RP11-732A19.1, AC016724.6, CYB561D2, TIMM22, TRAV8-3, CTD-2062O1.1, HMGN2P39, ABRACL, TMEM179B, BATF2, MED4, RP11-15J10.1, RP1-241P17.4,
RP11-489M13.3, RP11-118D22.3, CTC-512J14.1, RP11-67P15.1, RP11-144C9.1, SLX9P1, CBY1, NOSIP, RP11-305M3.2, TMEM128, ATP5PO, IMP3, RP11-500M8.7, RP11-72H11.1, PDE6D, UQCC4, ZNF574, COMMD3, ECHS1, BACC1, MTLN, GUK1, BANP, PDE6G, MRPL36,
SERGEF, CDC26, AP003419.11, ATRAID, PSMB8, CLIC3, SMIM26, COMTD1, TMEM161A, DEGS1, GTF3A, RPL31P33, RPL12P18, PSMB9, RPP21, TAF7, TMEM208, RPL36AL, RPSAP27, GOT2P3, PIGC, SF3B5, METTL23, TRBV1, OVCA2,
NBDY, TRAPPC6A, UBE2J2, RPS15AP12, GPN1, PYURF, SCAND1, SELENOH, PRELID1P1, HNRNPH2, DCTN3, RP11-34H11.6, COMMD7, DGCR6L, DYNLT1, DPY30, HIGD2A, RP11-234B24.6, PRR34, THYN1, RP11-49K24.6, POLR2K, LRRC14, CYCSP11, KCNQ1,
ZNF22, CLPP, TMEM35B, PSMB10, UXT, RP11-895M11.2, MRPL54, LAMTOR5, LSM2, NCBP2AS2, MRPL43, CCDC12, CHMP4A, RRN3P2, REEP5, SLC25A24P2, SRP14, TMEM216, CCR12P, MIF, RP11-501C14.9, EIF4EBP3, THAP7, NUDT14, COPE,
NDUFC1, VMA22, GET3, ANAPC13, SURF1, AC098614.1, NDUFB8, ATP6V0E2, NFKBIL1, BX255923.2, RANGRF, MDP1, SHLD1, PLAAT4, TRAPPC4, SRA1, RP11-302F12.1, WDR83OS, ORAI3, TMEM126A, TRAV8-4, MRFAP1L1, RP11-108M9.5, CUTC, C6orf47,
NDUFS3, RNF5, LSM6, GGPS1, RP11-288E14.2, NDUFA13, ATP6V0E1, UNC50, RP11-270C12.3, NDUFV2, UBE2F-SCLY, UFSP2, CKLF, CDK2AP2, ABT1, LSM10, C19orf53, RP11-598P20.5, RP11-1E1.2, RP4-583P15.14, RP3-461F17.3, ZNF875, CTD-2012J19.2, SGF29, SQOR,
ABBA01000934.1, MGMT, MRPL34, PSENEN, AKTIP, MRPL55, RNF113A, NDUFB7, SMAP1, MCUB, UQCRFS1P1, ORMDL1, MRPS31, COA3, MPC1, COMMD8, MRPS6, ARPC3, TRAV26-2, TEX264, PSME1, DUSP23, RPL3P2, TMEM147, NDUFA1,
ATP5F1EP2, TSSC4, CUTA, SEC61B, CFAP20, ELOF1, C3orf38, NUBP1, POLDIP3, SUMO2P1, VAMP8, RP11-152F13.10, UBE2L6, RP11-43F13.1, TBCC, AMZ2, THOC1, SDHB, SAYSD1, CD53, IFITM1, MFNG, NGDN, PET100, UQCRQ,
SFT2D1, PSMD6, LPXN, BEX2, TMEM14C, CD48, COMMD6, PPCS, NDUFB6, SYNJ2BP-COX16, ZSCAN16, OSTC, FBXO4, PFDN5, PFDN1, EXOSC1, ORMDL2, ITGB7, MRPL50, PEF1, TMEM205, CH17-13I23.3, ETHE1, PPP2CA, HSPE1-MOB4,
RIDA, PSME2, AGTRAP, UQCR11, RWDD3, DCAF11, TBC1D10C, MRPL18, TSTD1, SDHD, MRPL40, RP11-834C11.7, SLC66A3, PIGBOS1, GEMIN7, RBM17P4, NDUFV2P1, NDUFA12, C18ORF21, TOMM6, COX7A2L, UMAD1, NDUFB9, SS18L2, RP11-572P18.1,
TMEM230, TEN1, TMSB4X, DHRS13, HLA-P, NDUFB4, XPA, HAPLN3, NOP10, MMADHC, ING2, NR2C2AP, NDUFA11, CRIPTO3, TMSB4XP4, RAMAC, PSMB1, MED27, FAU, POLR2G, HMGN4, COMMD5, SIVA1, PSMA1, DNAJC19
